# benzene

Organism: Homo sapiens
Source: DSigDB
Evidence: text mining of abstracts

Genes named with it (93):
- COX8C (cytochrome c oxidase subunit 8C): PMID 21873070, 21801798, 21670525, 24059652, 21189910, 20863820
- CASP3 (caspase 3): PMID 21143203, 24311446, 20946948, 23812221, 24534064, 19786013
- LCN1 (lipocalin 1): PMID 23227097, 24909680, 24534525, 24662761, 21429690, 22960104
- CYLD (CYLD lysine 63 deubiquitinase): PMID 22130094, 22222910, 24205612, 23442313, 23512281, 20820646
- NXT1 (nuclear transport factor 2 like export factor 1): PMID 23050455, 23227177, 22005026, 22027503, 23797950
- EPHX1 (epoxide hydrolase 1): PMID 20951227, 23797950, 22200898, 22214149, 21228414
- AAA1 (aortic aneurysm, familial abdominal 1): PMID 21523109, 22931768, 22033098, 22033088, 22033090, 22033095
- PLXNA3 (plexin A3): PMID 23030826, 23634001, 21587548, 21579108, 23125751, 22719544
- TBX1 (T-box transcription factor 1): PMID 21125130, 23705425, 21590919, 21229769, 24052859, 25010459
- OPTN (optineurin): PMID 20946948, 24733833, 24733833, 22302391, 20738246, 24025094
- DECR1 (2,4-dienoyl-CoA reductase 1): PMID 23710567, 23470418, 20300525, 20361926, 24108694
- TYR (tyrosinase): PMID 23302637, 20673171, 23194383, 22771439, 21464604, 22778547
- SNRPB (small nuclear ribonucleoprotein polypeptides B and B1): PMID 22516522, 20391699, 22593235, 24121371, 23892174, 22036929
- HBB (hemoglobin subunit beta): PMID 24159519, 21534922, 22178585, 25068260, 23279797, 23433151
- ACSM3 (acyl-CoA synthetase medium chain family member 3): PMID 24697424, 21284006, 20677757, 20928850, 23149760, 21080019
- CASP9 (caspase 9): PMID 20946948, 24534064, 22914874, 22302391, 22302391, 20674374
- SLC26A1 (solute carrier family 26 member 1): PMID 20100551, 20627409, 20361926, 20391128, 22687461, 22687461
- RNASEH2A (ribonuclease H2 subunit A): PMID 21354444, 21325737, 21382456, 22405256, 22405256, 22523229
- FEZF1 (FEZ family zinc finger 1): PMID 19995267, 22145782, 20536218, 20405831, 20449462, 21152533
- HEBP1 (heme binding protein 1): PMID 24213006, 24646717, 20361926, 23660342, 21059386
- NOC2L (NOC2 like nucleolar associated transcriptional repressor): PMID 21539321, 20945847, 24861822, 22428609, 20537938, 22581681
- TAS2R62P (taste 2 receptor member 62, pseudogene): PMID 22740020, 20055497, 19944166, 21927719, 21706169, 24069247
- CFB (complement factor B): PMID 24903711, 23476262, 24010333, 23634135, 23493785, 24596274
- NLK (nemo like kinase): PMID 19572108, 22940436, 23656717, 25054167, 20681521
- IL3 (interleukin 3): PMID 23231248, 20698698, 20446010, 23653218, 22960397, 20669261
- CYGB (cytoglobin): PMID 22250402, 20153303, 23726801, 22004550, 21276781, 23251629
- TP53 (tumor protein p53): PMID 20035728, 21864638, 20361926, 19862502, 20850422, 20674840
- NDUFA5 (NADH:ubiquinone oxidoreductase subunit A5): PMID 20980054, 20361926, 24083236, 21927719, 22467789
- PGP (phosphoglycolate phosphatase): PMID 21143203, 20097727, 24484204, 22914874, 20333340, 21144877
- GPX1 (glutathione peroxidase 1): PMID 21787707, 24754935, 21511895, 23738842, 20956619
- MYC (MYC proto-oncogene, bHLH transcription factor): PMID 24818221, 22446629, 21827731, 24117075, 22245671
- XDH (xanthine dehydrogenase): PMID 20205393, 20829009, 22980658, 22974481, 24558879
- IGHV3-16 (immunoglobulin heavy variable 3-16 (non-functional)): PMID 19816935, 22173199, 20100551, 21300142, 21300142, 20723587
- PHETA1 (PH domain containing endocytic trafficking adaptor 1): PMID 20526934, 19475425, 21152301, 24293300, 21606615, 20669261
- BBS9 (Bardet-Biedl syndrome 9): PMID 23497850, 24010353, 23562952, 23156781, 22798509, 22483910
- PTGS1 (prostaglandin-endoperoxide synthase 1): PMID 22338648, 21040765, 22732728, 20542105, 20542105, 24412551
- TNF (tumor necrosis factor): PMID 22300681, 20519856, 24518295, 24772949, 22414385, 22717997
- MMP8 (matrix metallopeptidase 8): PMID 21754150, 21754457, 21754456, 23468777, 21754762, 23476158
- TUBE1 (tubulin epsilon 1): PMID 21428893, 24151871, 21126027, 23078777, 23445496, 20579891
- PMP2 (peripheral myelin protein 2): PMID 23225492, 21755960, 21033789, 24697416, 20373305, 21506144
- TRAPPC9 (trafficking protein particle complex subunit 9): PMID 21418645, 20415777, 22444058, 19942647, 24244522, 22934885
- ITM2C (integral membrane protein 2C): PMID 22807765, 22412483, 22719312, 22590371, 24454154, 21587865
- CDT1 (chromatin licensing and DNA replication factor 1): PMID 21269449, 21619805, 24301953, 24301953, 24169315, 21619790
- DSC2 (desmocollin 2): PMID 24858345, 23218316, 24103228, 23705425, 22734425, 24299818
- CBL (Cbl proto-oncogene): PMID 21873070, 23626729, 20863820, 20863820, 24454838, 24993916
- H2AX (H2A.X variant histone): PMID 23006052, 24597763, 22446629, 19576743, 23402862, 22523229
- AATF (apoptosis antagonizing transcription factor): PMID 20531478, 20830698, 23304203, 23304203, 23862648, 23862648
- NSG1 (neuronal vesicle trafficking associated 1): PMID 23476404, 24454202, 24109355, 24380892, 24451250, 21589001
- BCL2 (BCL2 apoptosis regulator): PMID 20388790, 21143203, 20097727, 23095938, 24534064, 19786013
- ATP8A2 (ATPase phospholipid transporting 8A2): PMID 22174899, 22200403, 24416599, 20543072, 24555644, 23013938
- CD8A (CD8 subunit alpha): PMID 23256997, 22047167, 23729467, 23095938, 20886531
- PAH (phenylalanine hydroxylase): PMID 23546220, 23141842, 22847656, 24647536, 23941534, 24013021
- ACKR5 (atypical chemokine receptor 5): PMID 25002483, 20939325, 23746642, 20971036, 20946948, 21972524
- EREG (epiregulin): PMID 24498638, 20336022, 20833100, 21210025, 22581681, 21808769
- MAS1 (MAS1 proto-oncogene, G protein-coupled receptor): PMID 21437341, 21152639, 23321427, 22002197, 21714578, 24715202
- ISYNA1 (inositol-3-phosphate synthase 1): PMID 21461152, 22717997, 22019508, 22863854, 20660237, 20660237
- PDIA2 (protein disulfide isomerase family A member 2): PMID 24144357, 21882828, 22023460, 21687852, 21744846
- MINDY3 (MINDY lysine 48 deubiquitinase 3): PMID 21130650, 24507918, 23867389, 23664215, 23206986, 22370338
- IL6 (interleukin 6): PMID 20934787, 22771078, 24772949, 22928831, 24794746, 22717997
- CBS (cystathionine beta-synthase): PMID 20112904, 22413902, 21428316, 21480404, 21755090, 21838258
- GPSM3 (G protein signaling modulator 3): PMID 20565001, 22651220, 24404911, 25007617, 24046631, 21316847
- MPO (myeloperoxidase): PMID 24303707, 20034484, 24754935, 21969740, 22928831, 22830035
- ALB (albumin): PMID 22178585, 24731545, 21678957, 22348815, 24001301, 22103691
- HMOX1 (heme oxygenase 1): PMID 24213006, 24213006, 24023820, 23290930, 24130928, 24130928
- DLD (dihydrolipoamide dehydrogenase): PMID 21530782, 23424531, 23242648, 23064801, 22824088
- AKR1B1 (aldo-keto reductase family 1 member B): PMID 23194423, 23569883, 21046415, 23660342, 20079720, 21227585
- CYP2B6 (cytochrome P450 family 2 subfamily B member 6): PMID 22215968, 22083726, 22083726, 21827731, 20516253, 20516253
- YWHAG (tyrosine 3-monooxygenase/tryptophan 5-monooxygenase activation protein gamma): PMID 19816935, 19941839, 23074978, 23111193, 23940045
- SLC52A2 (solute carrier family 52 member 2): PMID 22305934, 21481593, 23726801, 23705425, 21873070, 21847495
- PPIG (peptidylprolyl isomerase G): PMID 20565339, 20338863, 23470418, 20033806, 21093571
- SLC7A1 (solute carrier family 7 member 1): PMID 22640874, 21787707, 22084720, 19812361, 21511895, 23833517
- PLAT (plasminogen activator, tissue type): PMID 24812659, 22718326, 23097314, 22534731, 23896619
- HFE (homeostatic iron regulator): PMID 23550343, 22540379, 19896476, 24724937, 22960397
- MAOB (monoamine oxidase B): PMID 24560738, 24560738, 24715707, 24715707, 24715707, 21923181
- CXCR1 (C-X-C motif chemokine receptor 1): PMID 20680366, 22412520, 22199557, 20496358, 24409699, 22719444
- PRDX2 (peroxiredoxin 2): PMID 24680972, 21143203, 20132313, 21059386, 21227585
- DDT (D-dopachrome tautomerase): PMID 22904944, 25079273, 22688684, 21300395, 20434751, 21947976
- ACHE (acetylcholinesterase (Yt blood group)): PMID 19943242, 23023564, 20531478, 22972560, 22155396, 23049714
- INS (insulin): PMID 24634917, 22972470, 24803925, 24534525, 22849439, 23406357
- GSTT1 (glutathione S-transferase theta 1): PMID 19816935, 22173199, 20100551, 21300142, 21300142, 20026093
- SLC25A20 (solute carrier family 25 member 20): PMID 23578392, 23152187, 21391223, 22488010, 22043797, 24769335
- LDHA (lactate dehydrogenase A): PMID 22871000, 23446309, 19526538, 19943358, 21288335, 20300525
- IGLL2P (immunoglobulin lambda like polypeptide 2, pseudogene): PMID 22719406, 22058906, 21522846, 22915286, 21413791
- GTF2A1L (general transcription factor IIA subunit 1 like): PMID 20715203, 24756996, 22715783, 22438194, 24684264, 20859587
- KRT6B (keratin 6B): PMID 22719682, 21139872, 22154459, 20237839, 21846201, 24055025
- NR4A3 (nuclear receptor subfamily 4 group A member 3): PMID 23420192, 22036929, 19748731, 24231329, 21376362
- PML (PML nuclear body scaffold): PMID 19756918, 23884119, 21144877, 22523229, 20359517, 21843810
- AHR (aryl hydrocarbon receptor): PMID 20035730, 22166497, 23564762, 19896476, 21420423, 20637255
- DNER (delta/notch like EGF repeat containing): PMID 20085263, 21782335, 21152639, 24596274, 19656597, 21519620
- CMPK1 (cytidine/uridine monophosphate kinase 1): PMID 20181427, 21519620, 20820646, 24010377, 21125916, 22947183
- CYP2C8 (cytochrome P450 family 2 subfamily C member 8): PMID 24786086, 22215968, 20034484, 23726801, 22004550, 22084919
- F9 (coagulation factor IX): PMID 21301188, 21995444, 24794746, 24794746, 21899477
- SOD1 (superoxide dismutase 1): PMID 22299868, 23676846, 25011269, 20055497, 24108694
